Organism: Homo sapiens
Source: Enrichr library Rare Diseases AutoRIF Gene Lists
Set type: genes associated with a disease
Resource: https://amp.pharm.mssm.edu/geneshot/

Genes (125):
- NOTCH1 (notch receptor 1)
- CCND2 (cyclin D2)
- EZH2 (enhancer of zeste 2 polycomb repressive complex 2 subunit)
- CD69 (CD69 molecule)
- CD79B (CD79b molecule)
- TIA1 (TIA1 cytotoxic granule associated RNA binding protein)
- TP53 (tumor protein p53)
- MSH2 (mutS homolog 2)
- CD24 (CD24 molecule)
- PAX5 (paired box 5)
- TLR2 (toll like receptor 2)
- BTK (Bruton tyrosine kinase)
- CD52 (CD52 molecule)
- PTGS2 (prostaglandin-endoperoxide synthase 2)
- REL (REL proto-oncogene, NF-kB subunit)
- CD22 (CD22 molecule)
- CDK4 (cyclin dependent kinase 4)
- CARD11 (caspase recruitment domain family member 11)
- S1PR2 (sphingosine-1-phosphate receptor 2)
- PTS (6-pyruvoyltetrahydropterin synthase)
- PIK3CA (phosphatidylinositol-4,5-bisphosphate 3-kinase catalytic subunit alpha)
- CDA (cytidine deaminase)
- PIK3CB (phosphatidylinositol-4,5-bisphosphate 3-kinase catalytic subunit beta)
- RELA (RELA proto-oncogene, NF-kB subunit)
- IRF4 (interferon regulatory factor 4)
- TNF (tumor necrosis factor)
- SYK (spleen associated tyrosine kinase)
- SCT (secretin)
- CDK6 (cyclin dependent kinase 6)
- RB1 (RB transcriptional corepressor 1)
- BCR (BCR activator of RhoGEF and GTPase)
- BIRC5 (baculoviral IAP repeat containing 5)
- SF3B1 (splicing factor 3b subunit 1)
- CXCR4 (C-X-C motif chemokine receptor 4)
- BRAF (B-Raf proto-oncogene, serine/threonine kinase)
- MDM2 (MDM2 proto-oncogene)
- AICDA (activation induced cytidine deaminase)
- LPL (lipoprotein lipase)
- CD33 (CD33 molecule)
- ANG (angiogenin)
- MVD (mevalonate diphosphate decarboxylase)
- FAS (Fas cell surface death receptor)
- TLR9 (toll like receptor 9)
- CD34 (CD34 molecule)
- MCL1 (MCL1 apoptosis regulator, BCL2 family member)
- CD37 (CD37 molecule)
- NOTCH2 (notch receptor 2)
- CDK2 (cyclin dependent kinase 2)
- CD200 (CD200 molecule)
- MARCO (macrophage receptor with collagenous structure)
- CCND1 (cyclin D1)
- MAL (mal, T cell differentiation protein (MAL blood group))
- MYC (MYC proto-oncogene, bHLH transcription factor)
- BID (BH3 interacting domain death agonist)
- BCL6 (BCL6 transcription repressor)
- BCL3 (BCL3 transcription coactivator)
- CD4 (CD4 molecule)
- MALT1 (MALT1 paracaspase)
- CD40 (CD40 molecule)
- MYB (MYB proto-oncogene, transcription factor)
- VEGFA (vascular endothelial growth factor A)
- SDC1 (syndecan 1)
- TNFAIP3 (TNF alpha induced protein 3)
- CD9 (CD9 molecule)
- MYD88 (MYD88 innate immune signal transduction adaptor)
- KIT (KIT proto-oncogene, receptor tyrosine kinase)
- KLF2 (KLF transcription factor 2)
- BAX (BCL2 associated X, apoptosis regulator)
- CDKN1B (cyclin dependent kinase inhibitor 1B)
- GAN (gigaxonin)
- CD2 (CD2 molecule)
- CD19 (CD19 molecule)
- MIB1 (MIB E3 ubiquitin protein ligase 1)
- BAD (BCL2 associated agonist of cell death)
- CDKN1A (cyclin dependent kinase inhibitor 1A)
- CXCL13 (C-X-C motif chemokine ligand 13)
- CD79A (CD79a molecule)
- CD7 (CD7 molecule)
- HP (haptoglobin)
- STAT3 (signal transducer and activator of transcription 3)
- MLH1 (mutL homolog 1)
- BMI1 (BMI1 proto-oncogene, polycomb ring finger)
- ZNF608 (zinc finger protein 608)
- IL10 (interleukin 10)
- MTOR (mechanistic target of rapamycin kinase)
- FOXP3 (forkhead box P3)
- TRIL (TLR4 interactor with leucine rich repeats)
- PDCD1 (programmed cell death 1)
- NODAL (nodal growth differentiation factor)
- KY (kyphoscoliosis peptidase)
- IGHV4-34 (immunoglobulin heavy variable 4-34)
- POLE (DNA polymerase epsilon, catalytic subunit)
- CDKN2A (cyclin dependent kinase inhibitor 2A)
- BIRC3 (baculoviral IAP repeat containing 3)
- CD38 (CD38 molecule)
- MKI67 (marker of proliferation Ki-67)
- MUM1
- FOXP1 (forkhead box P1)
- EFS (embryonal Fyn-associated substrate)
- ATM (ATM serine/threonine kinase)
- CREBBP (CREB binding lysine acetyltransferase)
- PCNA (proliferating cell nuclear antigen)
- BCL2 (BCL2 apoptosis regulator)
- CD27 (CD27 molecule)
- PI3 (peptidase inhibitor 3)
- PIK3CD (phosphatidylinositol-4,5-bisphosphate 3-kinase catalytic subunit delta)
- ZAP70 (zeta chain of T cell receptor associated protein kinase 70)
- POR (cytochrome p450 oxidoreductase)
- CD5 (CD5 molecule)
- LSS (lanosterol synthase)
- KMT2D (lysine methyltransferase 2D)
- CD80 (CD80 molecule)
- CDKN2B (cyclin dependent kinase inhibitor 2B)
- ADA (adenosine deaminase)
- CD68 (CD68 molecule)
- POU2AF1 (POU class 2 homeobox associating factor 1)
- CCND3 (cyclin D3)
- SOX11 (SRY-box transcription factor 11)
- FCGR3A (Fc gamma receptor IIIa)
- CSK (C-terminal Src kinase)
- BCL10 (BCL10 immune signaling adaptor)
- CARS1 (cysteinyl-tRNA synthetase 1)
- ITCH (itchy E3 ubiquitin protein ligase)
- TLE5 (TLE family member 5, transcriptional modulator)
- ALK (ALK receptor tyrosine kinase)

Set: Indolent B cell lymphoma
